Organism: Homo sapiens
Source: miEAA, miRPathDB GO Biological process mature

microRNAs (1):
hsa-miR-378a-3p

microRNA set: regulation of apoptotic process involved in outflow tract morphogenesis
